Organism: Saccharomyces cerevisiae S288C
Source: Gene Ontology annotations
Aspect: biological process
Evidence codes: IEA electronic annotation

Genes annotated directly (1):
- IPL1 (aurora kinase): involved in, IEA

Further genes annotated to more specific terms (34):
- ATG11 (autophagy protein ATG11)
- ATG17 (protein kinase regulatory subunit ATG17)
- BCY1 (cAMP-dependent protein kinase regulatory subunit BCY1)
- CAF20 (Caf20p)
- CDC14 (phosphoprotein phosphatase CDC14)
- CDC28 (cyclin-dependent serine/threonine-protein kinase CDC28)
- CDC39 (CCR4-NOT core subunit CDC39)
- CDC55 (protein phosphatase 2A regulatory subunit CDC55)
- CLB3 (B-type cyclin CLB3)
- CLB4 (B-type cyclin CLB4)
- CLB5 (B-type cyclin CLB5)
- CNN1 (centromere-binding protein CNN1)
- DHH1 (DExD/H-box ATP-dependent RNA helicase DHH1)
- HEM1 (5-aminolevulinate synthase)
- HRR25 (serine/threonine protein kinase HRR25)
- IML1 (GTPase-activating protein IML1)
- NPR2 (nitrogen permease regulating protein NPR2)
- NPR3 (Npr3p)
- PIK1 (1-phosphatidylinositol 4-kinase)
- PKC1 (protein kinase C)
- PKH1 (serine/threonine protein kinase PKH1)
- PKH2 (serine/threonine protein kinase PKH2)
- PPH21 (phosphoprotein phosphatase 2A catalytic subunit PPH21)
- PPH22 (phosphoprotein phosphatase 2A catalytic subunit PPH22)
- RAS2 (Ras family GTPase RAS2)
- RIO1 (protein kinase RIO1)
- RTS1 (protein phosphatase 2A regulatory subunit RTS1)
- SAM1 (methionine adenosyltransferase SAM1)
- SRM1 (Ran guanyl-nucleotide exchange factor)
- TPK1 (cAMP-dependent protein kinase catalytic subunit TPK1)
- TPK2 (cAMP-dependent protein kinase catalytic subunit TPK2)
- TPK3 (cAMP-dependent protein kinase catalytic subunit TPK3)
- UPF3 (Upf3p)
- YVH1 (tyrosine protein phosphatase YVH1)

GO term: regulation of organelle assembly
Any process that modulates the frequency, rate or extent of organelle assembly.
Identifier: GO:1902115
Parent terms: is a regulation of organelle organization; is a regulation of cellular component biogenesis
Regulates: regulates organelle assembly
Child terms with annotated genes: regulation of cytoplasmic mRNA processing body assembly (11); regulation of cytoplasmic stress granule assembly (1); regulation of spindle assembly (6); regulation of kinetochore assembly (2); negative regulation of organelle assembly (7); positive regulation of organelle assembly (14); regulation of autophagosome assembly (14)
